Cutaneous lupus erythematosus
Homo sapiens, Enrichr library Rare Diseases AutoRIF Gene Lists

Set type: genes associated with a disease
Resource: https://amp.pharm.mssm.edu/geneshot/

Genes (128):
- STAT1 (signal transducer and activator of transcription 1)
- PALM (paralemmin)
- MAL (mal, T cell differentiation protein (MAL blood group))
- C2 (complement C2)
- CXCL13 (C-X-C motif chemokine ligand 13)
- RHO (rhodopsin)
- CAPS (calcyphosine)
- TNFSF12 (TNF superfamily member 12)
- IL10 (interleukin 10)
- CD14 (CD14 molecule)
- TIA1 (TIA1 cytotoxic granule associated RNA binding protein)
- FAS (Fas cell surface death receptor)
- CR1 (complement C3b/C4b receptor 1 (Knops blood group))
- CEL (carboxyl ester lipase)
- TREX1 (three prime repair exonuclease 1)
- NLRP3 (NLR family pyrin domain containing 3)
- CD28 (CD28 molecule)
- CD34 (CD34 molecule)
- HLA-A (major histocompatibility complex, class I, A)
- PAH (phenylalanine hydroxylase)
- CCL17 (C-C motif chemokine ligand 17)
- CD68 (CD68 molecule)
- CYP19A1 (cytochrome P450 family 19 subfamily A member 1)
- TNN (tenascin N)
- CASP3 (caspase 3)
- REN (renin)
- CD44 (CD44 molecule (IN blood group))
- SNRPF (small nuclear ribonucleoprotein polypeptide F)
- CXCR3 (C-X-C motif chemokine receptor 3)
- CASP1 (caspase 1)
- CXCL10 (C-X-C motif chemokine ligand 10)
- PIP (prolactin induced protein)
- TGFB1 (transforming growth factor beta 1)
- BAX (BCL2 associated X, apoptosis regulator)
- LAT (linker for activation of T cells)
- CD40 (CD40 molecule)
- FOXP3 (forkhead box P3)
- BCR (BCR activator of RhoGEF and GTPase)
- CCL2 (C-C motif chemokine ligand 2)
- C5 (complement C5)
- SSB (small RNA binding exonuclease protection factor La)
- HP (haptoglobin)
- MX1 (MX dynamin like GTPase 1)
- GPI (glucose-6-phosphate isomerase)
- MPO (myeloperoxidase)
- IL3RA (interleukin 3 receptor subunit alpha)
- CCL5 (C-C motif chemokine ligand 5)
- CCR5 (C-C motif chemokine receptor 5)
- CTLA4 (cytotoxic T-lymphocyte associated protein 4)
- DSG3 (desmoglein 3)
- CD5 (CD5 molecule)
- C1S (complement C1s)
- FASLG (Fas ligand)
- POLE (DNA polymerase epsilon, catalytic subunit)
- HLA-DQA1 (major histocompatibility complex, class II, DQ alpha 1)
- LEP (leptin)
- CTAGE1 (cutaneous T cell lymphoma-associated antigen 1)
- ICAM1 (intercellular adhesion molecule 1)
- STS (steroid sulfatase)
- TNF (tumor necrosis factor)
- ACR (acrosin)
- CD2 (CD2 molecule)
- CCR6 (C-C motif chemokine receptor 6)
- MARS1 (methionyl-tRNA synthetase 1)
- HLA-B (major histocompatibility complex, class I, B)
- AGA (aspartylglucosaminidase)
- CRP (C-reactive protein)
- CD59 (CD59 molecule (CD59 blood group))
- MSC (musculin)
- CFP (complement factor properdin)
- CXCL16 (C-X-C motif chemokine ligand 16)
- PDC (phosducin)
- CCR4 (C-C motif chemokine receptor 4)
- TNFRSF12A (TNF receptor superfamily member 12A)
- KIT (KIT proto-oncogene, receptor tyrosine kinase)
- ARC (activity regulated cytoskeleton associated protein)
- TTPA (alpha tocopherol transfer protein)
- CD2AP (CD2 associated protein)
- TNFSF4 (TNF superfamily member 4)
- PCNA (proliferating cell nuclear antigen)
- LEPR (leptin receptor)
- C4B (complement C4B (Chido/Rodgers blood group))
- TLE5 (TLE family member 5, transcriptional modulator)
- CD7 (CD7 molecule)
- IL17C (interleukin 17C)
- POMC (proopiomelanocortin)
- LPP (LIM domain containing preferred translocation partner in lipoma)
- ABR (ABR activator of RhoGEF and GTPase)
- KY (kyphoscoliosis peptidase)
- SAMHD1 (SAM and HD domain containing deoxynucleoside triphosphate triphosphohydrolase 1)
- TLR9 (toll like receptor 9)
- TYK2 (tyrosine kinase 2)
- JAK1 (Janus kinase 1)
- BAD (BCL2 associated agonist of cell death)
- MKI67 (marker of proliferation Ki-67)
- CD1A (CD1a molecule)
- HLA-DRB1 (major histocompatibility complex, class II, DR beta 1)
- CD36 (CD36 molecule (CD36 blood group))
- CD27 (CD27 molecule)
- SNRPN (small nuclear ribonucleoprotein polypeptide N)
- IL21 (interleukin 21)
- NODAL (nodal growth differentiation factor)
- C1R (complement C1r)
- MOK (MOK protein kinase)
- RO60 (Ro60, Y RNA binding protein)
- PDCD1 (programmed cell death 1)
- ABO (ABO, alpha 1-3-N-acetylgalactosaminyltransferase and alpha 1-3-galactosyltransferase)
- CD4 (CD4 molecule)
- STAT4 (signal transducer and activator of transcription 4)
- TLR4 (toll like receptor 4)
- ACE (angiotensin I converting enzyme)
- ANG (angiogenin)
- HLA-DQB1 (major histocompatibility complex, class II, DQ beta 1)
- C4A (complement C4A (Chido/Rodgers blood group))
- IRF5 (interferon regulatory factor 5)
- CXCL9 (C-X-C motif chemokine ligand 9)
- ADM (adrenomedullin)
- C3 (complement C3)
- ITGAM (integrin subunit alpha M)
- HMGB1 (high mobility group box 1)
- IL18 (interleukin 18)
- TLR7 (toll like receptor 7)
- FCGR2A (Fc gamma receptor IIa)
- ITCH (itchy E3 ubiquitin protein ligase)
- C9 (complement C9)
- C1QA (complement C1q A chain)
- COIL (coilin)
- CIC (capicua transcriptional repressor)
